# Vacuolar myopathy

Organism: Homo sapiens
Source: DisGeNET, all sources
Class: Disease or Syndrome

Score 0.3 or more (2):
VMA21 VPS33B

Score below 0.1, mostly text-mined (14):
CLN3, LAMP2, VCP, GNE, ACTA1, CASQ1, DES, PYGM, SQSTM1, DNAJB6, ATG7, TRIM32, HSPB8, PIK3R4

UMLS: C2931230
